Organism: Danio rerio
Source: Gene Ontology annotations
Aspect: biological process
Evidence codes: IMP mutant phenotype

Genes annotated directly (1):
- pdgfrb (platelet-derived growth factor receptor, beta polypeptide): acts upstream of or within, IMP PMID:34310924

GO term: glomerular mesangium development
The process whose specific outcome is the progression of the glomerular mesangium over time, from its formation to the mature structure. The glomerular mesangium is the thin membrane connective tissue composed of mesangial cells, which helps to support the capillary loops in a renal glomerulus.
Identifier: GO:0072109
Parent terms: is a connective tissue development; part of glomerulus vasculature development
